GO term: positive regulation of mesenchymal to epithelial transition involved in metanephros morphogenesis
Species: Sus scrofa
Database: Gene Ontology annotations
Description: Any process that increases the rate, frequency or extent of the transition where a mesenchymal cell establishes apical/basolateral polarity, forms intercellular adhesive junctions, synthesizes basement membrane components and becomes an epithelial cell that will contribute to the shaping of the metanephros.
Identifier: GO:0072108
Parent terms: is a regulation of mesenchymal to epithelial transition involved in metanephros morphogenesis; is a positive regulation of epithelial cell differentiation; is a positive regulation of morphogenesis of an epithelium
Regulates: positively regulates mesenchymal to epithelial transition involved in metanephros morphogenesis
Aspect: biological process
Evidence codes: IEA electronic annotation

Genes annotated directly (2):
- LIF (LIF interleukin 6 family cytokine): involved in, IEA
- GDNF (glial cell derived neurotrophic factor): involved in, IEA
